Phenotype: Retinopathy
Species: Homo sapiens
Database: Human Phenotype Ontology gene annotations
Description: Any noninflammatory disease of the retina. This nonspecific term is retained here because of its wide use in the literature, but if possible new annotations should indicate the precise type of retinal abnormality.
Identifier: HP:0000488
Synonyms: Noninflammatory retina disease
Parent terms: is a Abnormal retinal morphology
Child terms with annotated genes: Retinopathy of prematurity (5)

Genes with this phenotype in their diseases (142):
- ABCC6 (ATP binding cassette subfamily C member 6): Pseudoxanthoma elasticum (ORPHA:758, very frequent)
- ABCC8 (ATP binding cassette subfamily C member 8): MODY (ORPHA:552, occasional); maturity-onset diabetes of the young type 12 (OMIM:621196, 1/1); Isolated permanent neonatal diabetes mellitus (ORPHA:99885, frequent)
- ACD (ACD shelterin complex subunit and telomerase recruitment factor): Familial melanoma (ORPHA:618, occasional)
- AGXT (alanine--glyoxylate aminotransferase): primary hyperoxaluria type 1 (OMIM:259900)
- ALG8 (ALG8 alpha-1,3-glucosyltransferase): ALG8-CDG (ORPHA:79325, occasional)
- AP5Z1 (adaptor related protein complex 5 subunit zeta 1): Autosomal recessive spastic paraplegia type 48 (ORPHA:306511, occasional); hereditary spastic paraplegia 48 (OMIM:613647)
- APPL1 (adaptor protein, phosphotyrosine interacting with PH domain and leucine zipper 1): MODY (ORPHA:552, occasional)
- ATG7 (autophagy related 7): spinocerebellar ataxia, autosomal recessive 31 (OMIM:619422, 2/11)
- B9D1 (B9 domain containing 1): Joubert syndrome 27 (OMIM:617120, 1/2)
- BANK1 (B cell scaffold protein with ankyrin repeats 1): Systemic lupus erythematosus (ORPHA:536, very rare)
- BAP1 (BRCA1 associated deubiquitinase 1): Familial melanoma (ORPHA:618, occasional)
- BCL11A (BCL11 transcription factor A): Hereditary persistence of fetal hemoglobin-sickle cell disease syndrome (ORPHA:251380, occasional)
- BLK (BLK proto-oncogene, Src family tyrosine kinase): MODY (ORPHA:552, occasional); Systemic lupus erythematosus (ORPHA:536, very rare)
- BLM (BLM RecQ like helicase): Bloom syndrome (ORPHA:125, very rare)
- BMP4 (bone morphogenetic protein 4): Stickler syndrome type 2 (ORPHA:90654, frequent)
- C1QTNF5 (C1q and TNF related 5): late-onset retinal degeneration (OMIM:605670)
- C4A (complement C4A (Chido/Rodgers blood group)): Systemic lupus erythematosus (ORPHA:536, very rare); Behçet disease (ORPHA:117, occasional)
- C4B (complement C4B (Chido/Rodgers blood group)): Systemic lupus erythematosus (ORPHA:536, very rare)
- CCR1 (C-C motif chemokine receptor 1): Behçet disease (ORPHA:117, occasional)
- CDH3 (cadherin 3): EEM syndrome (ORPHA:1897, very frequent)
- CDK4 (cyclin dependent kinase 4): Familial melanoma (ORPHA:618, occasional)
- CDKN2A (cyclin dependent kinase inhibitor 2A): Familial melanoma (ORPHA:618, occasional)
- CDKN2B (cyclin dependent kinase inhibitor 2B): Familial melanoma (ORPHA:618, occasional)
- CEL (carboxyl ester lipase): MODY (ORPHA:552, occasional)
- COL11A1 (collagen type XI alpha 1 chain): Stickler syndrome type 2 (ORPHA:90654, frequent)
- COX15 (cytochrome c oxidase assembly factor COX15): cardioencephalomyopathy, fatal infantile, due to cytochrome c oxidase deficiency 2 (OMIM:615119, 1/1)
- CPLX1 (complexin 1): Wolf-Hirschhorn syndrome (ORPHA:280, occasional)
- CR2 (complement C3d receptor 2): Systemic lupus erythematosus (ORPHA:536, very rare)
- CREBBP (CREB binding lysine acetyltransferase): Rubinstein-Taybi syndrome due to 16p13.3 microdeletion (ORPHA:353281, occasional)
- CSPP1 (centrosome and spindle pole associated protein 1): Joubert syndrome 21 (OMIM:615636, occasional)
- CTBP1 (C-terminal binding protein 1): Wolf-Hirschhorn syndrome (ORPHA:280, occasional)
- CTLA4 (cytotoxic T-lymphocyte associated protein 4): Granulomatosis with polyangiitis (ORPHA:900, occasional); Systemic lupus erythematosus (ORPHA:536, very rare)
- CTNS (cystinosin, lysosomal cystine transporter): nephropathic cystinosis (OMIM:219800); juvenile nephropathic cystinosis (OMIM:219900)
- CYP11B1 (cytochrome P450 family 11 subfamily B member 1): Familial hyperaldosteronism type I (ORPHA:403, occasional)
- CYP11B2 (cytochrome P450 family 11 subfamily B member 2): Familial hyperaldosteronism type I (ORPHA:403, occasional)
- DNASE1 (deoxyribonuclease 1): Systemic lupus erythematosus (ORPHA:536, very rare)
- DPM1 (dolichyl-phosphate mannosyltransferase subunit 1, catalytic): congenital disorder of glycosylation type 1E (OMIM:608799); DPM1-CDG (ORPHA:79322, occasional)
- ENPP1 (ectonucleotide pyrophosphatase/phosphodiesterase 1): Pseudoxanthoma elasticum (ORPHA:758, very frequent)
- ERAP1 (endoplasmic reticulum aminopeptidase 1): Behçet disease (ORPHA:117, occasional)
- ERCC2 (ERCC excision repair 2, TFIIH core complex helicase subunit): Xeroderma pigmentosum-Cockayne syndrome complex (ORPHA:220295, very frequent)
- ERCC3 (ERCC excision repair 3, TFIIH core complex helicase subunit): Xeroderma pigmentosum-Cockayne syndrome complex (ORPHA:220295, very frequent)
- ERCC4 (ERCC excision repair 4, endonuclease catalytic subunit): Xeroderma pigmentosum-Cockayne syndrome complex (ORPHA:220295, very frequent)
- ERCC5 (ERCC excision repair 5, endonuclease): Xeroderma pigmentosum-Cockayne syndrome complex (ORPHA:220295, very frequent)
- ETS1 (ETS proto-oncogene 1, transcription factor): Systemic lupus erythematosus (ORPHA:536, very rare)
- FAS (Fas cell surface death receptor): Behçet disease (ORPHA:117, occasional)
- FCGR2B (Fc gamma receptor IIb): Systemic lupus erythematosus (ORPHA:536, very rare)
- FCGR3B (Fc gamma receptor IIIb): Systemic lupus erythematosus (ORPHA:536, very rare)
- FDXR (ferredoxin reductase): multiple mitochondrial dysfunctions syndrome 9B (OMIM:620887, 1/1)
- FGFR1 (fibroblast growth factor receptor 1): Encephalocraniocutaneous lipomatosis (ORPHA:2396, very frequent)
- GCK (glucokinase): MODY (ORPHA:552, occasional); Isolated permanent neonatal diabetes mellitus (ORPHA:99885, frequent)
- GNPTAB (N-acetylglucosamine-1-phosphate transferase subunits alpha and beta): mucolipidosis type III, alpha/beta (OMIM:252600)
- GTF3C3 (general transcription factor IIIC subunit 3): neurodevelopmental disorder with dysmorphic facies, brain anomalies, and seizures (OMIM:621201, 1/1)
- HADHA (hydroxyacyl-CoA dehydrogenase trifunctional multienzyme complex subunit alpha): Long chain 3-hydroxyacyl-CoA dehydrogenase deficiency (ORPHA:5, occasional)
- HBB (hemoglobin subunit beta): Sickle cell anemia (ORPHA:232, frequent); Hereditary persistence of fetal hemoglobin-sickle cell disease syndrome (ORPHA:251380, occasional); sickle cell disease (OMIM:603903)
- HBG1 (hemoglobin subunit gamma 1): Hereditary persistence of fetal hemoglobin-sickle cell disease syndrome (ORPHA:251380, occasional)
- HBG2 (hemoglobin subunit gamma 2): Hereditary persistence of fetal hemoglobin-sickle cell disease syndrome (ORPHA:251380, occasional)
- HLA-B (major histocompatibility complex, class I, B): Takayasu arteritis (ORPHA:3287, occasional); Behçet disease (ORPHA:117, occasional)
- HLA-DPA1 (major histocompatibility complex, class II, DP alpha 1): Granulomatosis with polyangiitis (ORPHA:900, occasional)
- HLA-DPB1 (major histocompatibility complex, class II, DP beta 1): Granulomatosis with polyangiitis (ORPHA:900, occasional)
- HLA-DRB1 (major histocompatibility complex, class II, DR beta 1): Systemic lupus erythematosus (ORPHA:536, very rare)
- HNF1A (HNF1 homeobox A): MODY (ORPHA:552, occasional)
- HNF4A (hepatocyte nuclear factor 4 alpha): MODY (ORPHA:552, occasional)
- IDUA (alpha-L-iduronidase): Hurler syndrome (ORPHA:93473, frequent)
- IFNGR1 (interferon gamma receptor 1): Behçet disease (ORPHA:117, occasional)
- IGHG1 (immunoglobulin heavy constant gamma 1 (G1m marker)): Systemic lupus erythematosus (ORPHA:536, very rare)
- IL10 (interleukin 10): Systemic lupus erythematosus (ORPHA:536, very rare); Behçet disease (ORPHA:117, occasional)
- IL12A (interleukin 12A): Behçet disease (ORPHA:117, occasional)
- IL12A-AS1 (IL12A antisense RNA 1): Behçet disease (ORPHA:117, occasional)
- IL12B (interleukin 12B): Takayasu arteritis (ORPHA:3287, occasional)
- IL23R (interleukin 23 receptor): Behçet disease (ORPHA:117, occasional)
- INS (insulin): MODY (ORPHA:552, occasional); Isolated permanent neonatal diabetes mellitus (ORPHA:99885, frequent)
- INSR (insulin receptor): Rabson-Mendenhall syndrome (ORPHA:769, occasional)
- IRAK1 (interleukin 1 receptor associated kinase 1): Systemic lupus erythematosus (ORPHA:536, very rare)
- IRF5 (interferon regulatory factor 5): Systemic lupus erythematosus (ORPHA:536, very rare)
- ITGAM (integrin subunit alpha M): Systemic lupus erythematosus (ORPHA:536, very rare)
- ITGAV (integrin subunit alpha V): immune dysregulation, neurodevelopmental defects, and colitis (OMIM:621375, 1/2)
- JAZF1 (JAZF zinc finger 1): Systemic lupus erythematosus (ORPHA:536, very rare)
- KCNJ11 (potassium inwardly rectifying channel subfamily J member 11): MODY (ORPHA:552, occasional); Isolated permanent neonatal diabetes mellitus (ORPHA:99885, frequent)
- KIAA0319L (KIAA0319 like): Systemic lupus erythematosus (ORPHA:536, very rare)
- KIF11 (kinesin family member 11): Microcephaly-chorioretinopathy-lymphedema syndrome (ORPHA:2526, occasional)
- KLF1 (KLF transcription factor 1): Hereditary persistence of fetal hemoglobin-sickle cell disease syndrome (ORPHA:251380, occasional)
- KLF11 (KLF transcription factor 11): MODY (ORPHA:552, occasional)
- KLRC4 (killer cell lectin like receptor C4): Behçet disease (ORPHA:117, occasional)
- KRAS (KRas proto-oncogene, GTPase): Encephalocraniocutaneous lipomatosis (ORPHA:2396, very frequent)
- LAMP2 (lysosome associated membrane protein 2): Danon disease (ORPHA:34587, occasional)
- LETM1 (leucine zipper and EF-hand containing transmembrane protein 1): Wolf-Hirschhorn syndrome (ORPHA:280, occasional)
- MAPRE2 (microtubule associated protein RP/EB family member 2): Multiple benign circumferential skin creases on limbs (ORPHA:2505, occasional)
- MC1R (melanocortin 1 receptor): Familial melanoma (ORPHA:618, occasional)
- MCOLN1 (mucolipin TRP cation channel 1): Mucolipidosis type IV (ORPHA:578, very frequent)
- MECP2 (methyl-CpG binding protein 2): Systemic lupus erythematosus (ORPHA:536, very rare)
- MEFV (MEFV innate immunity regulator, pyrin): Behçet disease (ORPHA:117, occasional)
- MFSD8 (major facilitator superfamily domain containing 8): neuronal ceroid lipofuscinosis 7 (OMIM:610951)
- MGMT (O-6-methylguanine-DNA methyltransferase): Familial melanoma (ORPHA:618, occasional)
- MIA3 (MIA SH3 domain ER export factor 3): odontochondrodysplasia 2 with hearing loss and diabetes (OMIM:619269, 2/4)
- MITF (melanocyte inducing transcription factor): Familial melanoma (ORPHA:618, occasional)
- MLX (MAX dimerization protein MLX): Takayasu arteritis (ORPHA:3287, occasional)
- MT-ATP6 (mitochondrially encoded ATP synthase 6): NARP syndrome (OMIM:551500)
- MTTP (microsomal triglyceride transfer protein): abetalipoproteinemia (OMIM:200100)
- MYO5A (myosin VA): Griscelli syndrome type 1 (ORPHA:79476, very frequent)
- NELFA (negative elongation factor complex member A): Wolf-Hirschhorn syndrome (ORPHA:280, occasional)
- NEU1 (neuraminidase 1): Sialidosis type 1 (ORPHA:812, very frequent)
- NEUROD1 (neuronal differentiation 1): MODY (ORPHA:552, occasional)
- NOD2 (nucleotide binding oligomerization domain containing 2): Blau syndrome (ORPHA:90340, occasional)
- NOTCH3 (notch receptor 3): autosomal recessive cerebral arteriopathy with subcortical infarcts and leukoencephalopathy 1 (OMIM:621295, 2/2)
- NSD2 (nuclear receptor binding SET domain protein 2): Wolf-Hirschhorn syndrome (ORPHA:280, occasional)
- PANK2 (pantothenate kinase 2): Atypical pantothenate kinase-associated neurodegeneration (ORPHA:216873, very rare)
- PAX4 (paired box 4): MODY (ORPHA:552, occasional)
- PDCD1 (programmed cell death 1): Systemic lupus erythematosus (ORPHA:536, very rare)
- PDX1 (pancreatic and duodenal homeobox 1): MODY (ORPHA:552, occasional); Isolated permanent neonatal diabetes mellitus (ORPHA:99885, frequent)
- PEX7 (peroxisomal biogenesis factor 7): Adult Refsum disease (ORPHA:773, very frequent)
- PHYH (phytanoyl-CoA 2-hydroxylase): Adult Refsum disease (ORPHA:773, very frequent)
- PIGG (phosphatidylinositol glycan anchor biosynthesis class G (EMM blood group)): Wolf-Hirschhorn syndrome (ORPHA:280, occasional)
- PLK4 (polo like kinase 4): microcephaly and chorioretinopathy 2 (OMIM:616171, occasional)
- POT1 (protection of telomeres 1): Familial melanoma (ORPHA:618, occasional)
- PROS1 (protein S): Severe hereditary thrombophilia due to congenital protein S deficiency (ORPHA:743, frequent)
- PRTN3 (proteinase 3): Granulomatosis with polyangiitis (ORPHA:900, occasional)
- PRUNE1 (prune exopolyphosphatase 1): PRUNE1-related neurological syndrome (ORPHA:544469, very rare)
- PTCH1 (patched 1): Monosomy 9q22.3 syndrome (ORPHA:77301, very frequent)
- PTPN22 (protein tyrosine phosphatase non-receptor type 22): Granulomatosis with polyangiitis (ORPHA:900, occasional); Systemic lupus erythematosus (ORPHA:536, very rare)
- PXK (PX domain containing serine/threonine kinase like): Systemic lupus erythematosus (ORPHA:536, very rare)
- SAR1B (secretion associated Ras related GTPase 1B): Chylomicron retention disease (ORPHA:71, very frequent)
- SPP1 (secreted phosphoprotein 1): Systemic lupus erythematosus (ORPHA:536, very rare)
- STAT3 (signal transducer and activator of transcription 3): Isolated permanent neonatal diabetes mellitus (ORPHA:99885, frequent)
- STAT4 (signal transducer and activator of transcription 4): Systemic lupus erythematosus (ORPHA:536, very rare); Behçet disease (ORPHA:117, occasional)
- TERF2IP (TERF2 interacting protein): Familial melanoma (ORPHA:618, occasional)
- TERT (telomerase reverse transcriptase): Familial melanoma (ORPHA:618, occasional)
- TLR4 (toll like receptor 4): Behçet disease (ORPHA:117, occasional)
- TLR7 (toll like receptor 7): Systemic lupus erythematosus (ORPHA:536, very rare)
- TMEM107 (transmembrane protein 107): orofaciodigital syndrome 16 (OMIM:617563); Meckel syndrome 13 (OMIM:617562)
- TMEM231 (transmembrane protein 231): Joubert syndrome 20 (OMIM:614970, 2/3)
- TNFAIP3 (TNF alpha induced protein 3): Systemic lupus erythematosus (ORPHA:536, very rare)
- TNFRSF11B (TNF receptor superfamily member 11b): juvenile Paget disease (OMIM:239000, occasional)
- TNFSF4 (TNF superfamily member 4): Systemic lupus erythematosus (ORPHA:536, very rare)
- TNIP1 (TNFAIP3 interacting protein 1): Systemic lupus erythematosus (ORPHA:536, very rare)
- TREX1 (three prime repair exonuclease 1): Systemic lupus erythematosus (ORPHA:536, very rare)
- TRIM32 (tripartite motif containing 32): Bardet-Biedl syndrome 11 (OMIM:615988)
- TUBB (tubulin beta class I): Multiple benign circumferential skin creases on limbs (ORPHA:2505, occasional)
- TXN2 (thioredoxin 2): Combined oxidative phosphorylation defect type 29 (ORPHA:478029, very frequent); combined oxidative phosphorylation deficiency 29 (OMIM:616811)
- UBAC2 (UBA domain containing 2): Behçet disease (ORPHA:117, occasional)
- UBE2L3 (ubiquitin conjugating enzyme E2 L3): Systemic lupus erythematosus (ORPHA:536, very rare)
- YWHAZ (tyrosine 3-monooxygenase/tryptophan 5-monooxygenase activation protein zeta): Popov-Chang syndrome (OMIM:618428, 1/1)
- ZMYM3 (zinc finger MYM-type containing 3): intellectual developmental disorder, X-linked 112 (OMIM:301111, 1/1)

Genes in whose patients this phenotype was looked for and not seen (2):
- FASTKD5 (FASTK mitochondrial RNA regulator 5): (OMIM:621431, 0/1)
- CEP41 (centrosomal protein 41): Joubert syndrome 15 (OMIM:614464, 0/4)

Further genes annotated to more specific terms (5):
- DBR1 (debranching RNA lariats 1)
- FZD4 (frizzled class receptor 4)
- LRP5 (LDL receptor related protein 5)
- NDP (norrin cystine knot growth factor NDP)
- THSD1 (thrombospondin type 1 domain containing 1)
